# UACC-62 cell

Organism: Homo sapiens
Source: Enrichr library Tissue Protein Expression from ProteomicsDB
Set type: proteins with high abundance in a cell line or tissue by mass spectrometry
Resource: https://www.proteomicsdb.org/

Genes (301):
EPHB1, KCNAB3, CIMIP1, CDK2AP1, TIMM23, FSAF1, ORAI1, UBE2J2, MGAT5B, EFCAB6, PCDHB6, COPS9, CTC1, EFHB, PHETA2, PLXNB3, OR56B2, ATF7IP, GPSM1, KIF14, USH1G, DENND5A, MCRIP2, GLRX2, GAPDHS,
ATAD2B, PPM1N, CENPM, CHAC2, EPHA3, PODXL2, MAGEC1, C20orf202, EMCN, SEC16B, PRKAR1B, TAS1R3, BFAR, TCTN3, RASGRP4, WRN, COX16, TMEM115, TMEM17, CYP2A13, USP22, BEST1, RSAD1, CERS1, PTRH1,
CHD6, AGMO, ITGB8, MAGEA11, ADAM12, MPV17L2, ZFAT, GRIP1, ZFYVE9, DDX59, PUS7L, EBF3, JKAMP, CREB5, CNTF, UBE2E3, RNF220, TMEM9, OR51F2, TRIM9, LRP4, TRMT2A, SYT6, KRT39, LIAT1,
MGRN1, HAS3, UQCRFS1P1, WRAP53, SKOR1, ERCC4, EYA3, UBIAD1, RPGRIP1, NEBL, MORC4, AMFR, COL19A1, SH2D3C, GKAP1, MFSD1, CNBD1, MFSD6L, PLP1, CNKSR2, CMTM8, HAUS2, GFI1, MINDY4B, CCDC24,
CDC7, ORC2, TTF2, C16orf96, ESRRA, NDFIP1, MRPS18C, PNPLA4, PCDH8, SLC27A5, ZNF595, KDM5C, WDR72, SELENON, DNLZ, LRP3, CACNA1F, MAGEA1, PNMA8B, ANKRD52, SLC2A6, SLC35F2, SYS1, HSP90AA4P, TMEM140,
GPM6B, PALB2, BMPR1A, KMT5C, CNTNAP1, MLANA, KCTD20, ADCK1, CREBZF, ZMYND15, ZNF346, RXFP3, USP12, NOD2, HOXC13, ZFAND2A, GNL2, MSL1, DPH2, SDC3, MIA, TNNT2, MAGEA4, HMGCR, FCRLA,
FOXP3, IL13RA2, TNFRSF11A, YBEY, NAGPA, ARMC7, PNPLA7, TDRKH, CUX2, TIPARP, MREG, NPAS2, SLC5A6, ATP11C, FANCM, SLC16A4, GLUD2, PLA2G12A, CACNG7, HDAC3, TMEM38B, GUCY1B2, SPATA31G1, SCN9A, FLCN,
BRPF3, DDR2, IGSF9, KCNIP4, ADCY3, PRR12, SDHAF3, CDK16, SPRY4, ULK1, PMS2, TMC5, DCAF6, ELOVL2, SLC5A3, SLC23A2, MORN1, PCDHGC3, LRRIQ4, PLEKHN1, PIAS3, AFDN-DT, LILRA1, PCDHB14, FBXO15,
GRAMD1A, ANKH, CD320, TMEM134, FBXO25, PIGG, CLCN2, ICAM5, RLBP1, MAGEA10, TMPRSS11F, CARMIL2, GREB1, B4GALT7, AFTPH, HEYL, ASPNAT, LOXL3, DPY19L3, MIGA1, KLHL1, KIF18A, NRK, ANKRD54, MAMSTR,
CNTNAP5, FAM170B, TYR, ZNF729, TIMM17A, PRMT6, SLC25A26, XKR3, PLCZ1, PIWIL2, SLC25A2, BCL2A1, IER5, SLC35G2, LONRF2, DSTYK, PEX10, FBXO34, WDR17, FBXL3, UBE2S, MAST4, CCNT2, UBE2QL1, LCT,
THUMPD2, TSGA10, SLC45A2, PRADC1, POP5, TMEM151A, SPC24, MED21, KCNH1, DRC8, TSLIG2, PARL, NFAT5, KLHL13, CEBPZ, FEM1B, MCM9, FKBP14, LRRC36, ATP8A2, PRDM6, P2RX7, CPNE8, CHPT1, PCDHAC2,
SOX10, PIGW, GPR180, SLC2A10, CHML, SLF1, MTUS2, ADGRB1, URGCP, ANKRD12, ZNF831, ABTB2, NAF1, MYF6, ST3GAL6, FAM13B, GPR55, ZNHIT2, NKX6-3, ZBTB33, ODAD4, XXYLT1, CHTF18, FASTKD3, SNX10,
UNC50
